Organism: Homo sapiens
Source: ChEA3 tissue library, brain
Content: genes co-expressed with the factor in samples of this tissue

Co-expressed genes (300):
IGF2BP1, TRIM28, EIF4A1, NES, PTBP1, TCF3, NONO, MDK, LMNB2, LMNB1, HMGA1, DBN1, YBX1, ILF3, IGFBP2, RPLP0, RCC2, HNRNPA1, PRMT1, NOTCH3, TRIM71, PGD, PTK7, CHD4, RCOR2,
PKDCC, HNRNPC, RP5-1155K23.4, SRSF1, SMO, RPL18A, SERBP1, RPS3, CD37, RPL10A, CNN2, RPL8, EEF1A1, SMARCC1, YAP1, RPL29, IGFBPL1, HNRNPUL1, CD24, ISYNA1, PXDN, RPL19, NXN, PRKDC, DHX9,
PABPC1, PHB2, SNRPB, FADS2, ODC1, FSCN1, LAPTM4B, POLD1, TUBB, KDM1A, NOTCH1, H2BC10, TRAF4, RPL30, TACC3, CD276, CBX2, RPS5, SEPTIN9, RPL7A, KHSRP, HMGN1, RPL4, BOC, MACROH2A2,
H2BC12, RPSA, IGDCC3, VANGL2, AHCY, LIN28B, PDIA4, RACK1, MARCKSL1, H3C10, JPT2, KDELR1, KIRREL1, H2BC17, HCFC1, RPS17, HNRNPM, MEX3A, H3C13, SMARCD1, RPS25, H4C13, HNRNPU, ERBB2, HDGF,
TNFRSF10B, PCDH18, MSI1, H3C15, H3C14, SERPINH1, ADAMTS7, SSRP1, MTA2, EFNB1, EEF1G, RPS27, GREB1L, NT5DC2, H3C6, FBN3, GATAD2A, LIN28A, MCL1, H2BC9, RPS20, NME4, H3C7, OR11M1P, SH3PXD2B,
ACTG1, PDIA6, PPP1R14B, IGF2BP3, H2AC7, RPS23, FUS, H3C8, VCP, TMEM97, GANAB, SEPHS1, RPL11, COL2A1, EPHB4, UHRF1, RPL24, HNRNPK, EEF1B2, RPL27, H4C11, H2BC11, H3C2, RPL18, HNRNPAB,
SFPQ, TMPO, H3-3A, CCND1, COTL1, ABL1, H4C2, EIF3F, H1-10, HNRNPA2B1, APEX1, RALY, RBM3, IGF2BP2, EEF1D, EEF2, SMARCA4, HSPD1, FKBP10, KHDRBS1, H3C11, FGFBP3, RPS13, FZD7, PLEKHG2,
PARP1, SZRD1, FBN2, FAT1, RPL3, NUCLEOLIN, SNRPA, DAG1, H2AX, RPS2P5, IMPDH2, TSPAN18, RBM15B, RPL35, MYBL2, RAN, EWSR1, ACLY, CECR2, RBMX, ERH, DCHS1, PFN1, RPL5, EFNA2,
TBC1D16, LRRN1, G3BP1, RPS11, NRAS, EPHB2, MACROH2A1, RPL17, RCN1, MAPRE1, CEMIP2, PBX2, SRSF2, LAMA1, FAM90A28P, FGFR1, SLC25A6, CLIC1, PHC2, NSD2, LLGL1, CPXM1, SFRP2, CENPV, RPL35A,
SLC1A5, SLC25A3, FZD2, RPLP2, RPS16, PDLIM7, BTF3, MED15P8, H3C1, CRABP1, MEGF6, CRB2, H2BC14, CBX1, RPL12, MAPKAPK2, RP5-831C21.1, SDK2, SOX2, NEUROD4, NOP53, PFAS, DHFR, SRSF9, H2BC8,
SPSB4, RPS18, PPP4C, IPO5, FLNA, HNRNPD, RPS2, H4C4, H4C14, H2BC5, NECTIN2, RPL26, RPS9, CTNNB1, RPS24, CRABP2, ZNF618, SUMO2, H2BC4, MYCLP1, ZNF219, TKT, UBE2I, GOLGA2P7, H2BC13,
DESI2, CARHSP1, RPL6, MCM4, SLC2A1, RPL14, DLL3, RPL36A, DOT1L, RPL22, PYCR1, MTA1, RPL32, H2AC14, CCT6A, MIDN, NPM1, SHMT2, UNC119B, H2AC8, NACA, TPM4, MMP23A, INPPL1, ARL5B

Transcription factor: TEAD2 (TEA domain transcription factor 2)
